ACENOCOUMAROL
Homo sapiens, DSigDB

Evidence: PubChem bioassay activity

Targets (2):
- CYP2C9 (cytochrome P450 family 2 subfamily C member 9)
- PPARG (peroxisome proliferator activated receptor gamma)
